Organism: Homo sapiens
Source: Human Phenotype Ontology gene annotations

Genes with this phenotype in their diseases (66):
- CLCN3 (Cl-/H+ antiporter 3): neurodevelopmental disorder with hypotonia and brain abnormalities (OMIM:619512, 8/8); neurodevelopmental disorder with seizures and brain abnormalities (OMIM:619517, 2/2)
- TUBB3 (tubulin beta 3 class III): Cortical dysgenesis with pontocerebellar hypoplasia due to TUBB3 mutation (ORPHA:300570, frequent)
- POGZ (pogo transposable element derived with ZNF domain): intellectual disability-microcephaly-strabismus-behavioral abnormalities syndrome (OMIM:616364, 16/16)
- AUTS2 (activator of transcription and developmental regulator AUTS2): autism spectrum disorder due to AUTS2 deficiency (OMIM:615834, 1/1)
- TET3 (tet methylcytosine dioxygenase 3): Beck-Fahrner syndrome (OMIM:618798, 9/10)
- TBC1D24 (TBC1 domain family member 24): Myoclonic epilepsy of infancy (ORPHA:86909, occasional)
- CDH2 (cadherin 2): agenesis of corpus callosum, cardiac, ocular, and genital syndrome (OMIM:618929, 2/8)
- LNPK (lunapark, ER junction formation factor): neurodevelopmental disorder with epilepsy and hypoplasia of the corpus callosum (OMIM:618090, 3/3)
- CRELD1 (CRELD disulfide isomerase 1): Jeffries-Lakhani neurodevelopmental syndrome (OMIM:620771, 18/18)
- FEM1B (fem-1 homolog B): neurodevelopmental disorder with behavioral, ear, and skeletal abnormalities (OMIM:621263, 2/3)
- TRRAP (transformation/transcription domain associated protein): developmental delay with or without dysmorphic facies and autism (OMIM:618454, 1/1)
- FIG4 (FIG4 phosphoinositide 5-phosphatase): Bilateral parasagittal parieto-occipital polymicrogyria (ORPHA:208441, very frequent)
- FDXR (ferredoxin reductase): Optic atrophy-ataxia-peripheral neuropathy-global developmental delay syndrome (ORPHA:543470, very frequent); multiple mitochondrial dysfunctions syndrome 9B (OMIM:620887, 1/1)
- DPH2 (diphthamide biosynthesis 2): developmental delay with short stature, dysmorphic facial features, and sparse hair 2 (OMIM:620062, 1/3)
- FNIP1 (folliculin interacting protein 1): immunodeficiency 93 and hypertrophic cardiomyopathy (OMIM:619705, 3/3)
- GRIA1 (glutamate ionotropic receptor AMPA type subunit 1): intellectual developmental disorder, autosomal dominant 67 (OMIM:619927, 1/4); intellectual developmental disorder, autosomal recessive 76 (OMIM:619931, 1/1)
- SPTBN1 (spectrin beta, non-erythrocytic 1): developmental delay, impaired speech, and behavioral abnormalities (OMIM:619475, 1/29)
- ASCC3 (activating signal cointegrator 1 complex subunit 3): intellectual developmental disorder, autosomal recessive 81 (OMIM:620700, 4/8)
- TMTC3 (transmembrane O-mannosyltransferase targeting cadherins 3): lissencephaly 8 (OMIM:617255, 9/9)
- NFIA (nuclear factor I A): brain malformations with or without urinary tract defects (OMIM:613735, 1/1)
- YWHAZ (tyrosine 3-monooxygenase/tryptophan 5-monooxygenase activation protein zeta): Popov-Chang syndrome (OMIM:618428, 1/1)
- SFXN4 (sideroflexin 4): growth and developmental delay-hypotonia-vision impairment-lactic acidosis syndrome (OMIM:615578, 1/2)
- MYT1L (myelin transcription factor 1 like): MYT1L-related developmental delay-intellectual disability-obesity syndrome (ORPHA:647799, very frequent)
- TNRC6B (trinucleotide repeat containing adaptor 6B): global developmental delay with speech and behavioral abnormalities (OMIM:619243, 14/17)
- HNRNPC (heterogeneous nuclear ribonucleoprotein C): intellectual developmental disorder, autosomal dominant 74 (OMIM:620688, 11/12)
- CPLX1 (complexin 1): Myoclonic epilepsy of infancy (ORPHA:86909, occasional)
- CDH11 (cadherin 11): Elsahy-Waters syndrome (OMIM:211380, 1/1)
- CDC40 (cell division cycle 40): pontocerebellar hypoplasia, type 15 (OMIM:619302, 9/9)
- EBF3 (EBF transcription factor 3): hypotonia, ataxia, and delayed development syndrome (OMIM:617330, 1/3)
- KCNK4 (potassium two pore domain channel subfamily K member 4): facial dysmorphism, hypertrichosis, epilepsy, intellectual/developmental delay, and gingival overgrowth syndrome (OMIM:618381, 2/2)
- SCN8A (sodium voltage-gated channel alpha subunit 8): Myoclonic epilepsy of infancy (ORPHA:86909, occasional)
- CCNK (cyclin K): intellectual developmental disorder with hypertelorism and distinctive facies (OMIM:618147, 4/4)
- CARS1 (cysteinyl-tRNA synthetase 1): microcephaly, developmental delay, and brittle hair syndrome (OMIM:618891, 4/4)
- SNX14 (sorting nexin 14): Intellectual disability-coarse face-macrocephaly-cerebellar hypotrophy syndrome (ORPHA:397709, very frequent); autosomal recessive spinocerebellar ataxia 20 (OMIM:616354, 22/22)
- CACNA1G (calcium voltage-gated channel subunit alpha1 G): spinocerebellar ataxia 42, early-onset, severe, with neurodevelopmental deficits (OMIM:618087, 4/4)
- NDST1 (N-deacetylase and N-sulfotransferase 1): intellectual developmental disorder, autosomal recessive 46 (OMIM:616116, 5/5)
- KAT8 (lysine acetyltransferase 8): Li-Ghorbani-Weisz-Hubshman syndrome (OMIM:618974, 8/8)
- MED16 (mediator complex subunit 16): Guillouet-Gordon syndrome (OMIM:621220, 2/2)
- ZFX (zinc finger protein X-linked): intellectual developmental disorder, X-linked, syndromic 37 (OMIM:301118, 16/18)
- APC2 (APC regulator of Wnt signaling pathway 2): cortical dysplasia, complex, with other brain malformations 10 (OMIM:618677, 12/12)
- PAX3 (paired box 3): Waardenburg syndrome type 3 (OMIM:148820, 1/1)
- CLP1 (cleavage factor polyribonucleotide kinase subunit 1): Pontocerebellar hypoplasia type 10 (ORPHA:411493, very frequent)
- CIT (citron rho-interacting serine/threonine kinase): microcephaly 17, primary, autosomal recessive (OMIM:617090, 7/7)
- WSB2 (WD repeat and SOCS box containing 2): Luo-Agrawal neurodevelopmental syndrome (OMIM:621552, 5/5)
- CTNNA2 (catenin alpha 2): cortical dysplasia, complex, with other brain malformations 9 (OMIM:618174, 7/7)
- WASHC4 (WASH complex subunit 4): intellectual developmental disorder, autosomal recessive 43 (OMIM:615817, 7/7)
- CLCN7 (Cl-/H+ antiporter 7): hypopigmentation, organomegaly, and delayed myelination and development (OMIM:618541, 2/2)
- PI4KA (phosphatidylinositol 4-kinase alpha): Gastrointestinal Defects and Immunodeficiency Syndrome 2 (OMIM:619708, 6/6)
- POR (cytochrome p450 oxidoreductase): Congenital adrenal hyperplasia due to cytochrome P450 oxidoreductase deficiency (ORPHA:95699, occasional)
- SEC24D (SEC24 homolog D, COPII component): Cole-Carpenter syndrome 2 (OMIM:616294, 2/5)
- WLS (Wnt ligand secretion mediator): Zaki syndrome (OMIM:619648, 3/10)
- KDM2B (lysine demethylase 2B): neurodevelopmental disorder with congenital cardiac defects and variable renal and ocular abnormalities (OMIM:621474, 1/1)
- CNOT3 (CCR4-NOT transcription complex subunit 3): intellectual developmental disorder with speech delay, autism, and dysmorphic facies (OMIM:618672)
- TSEN15 (tRNA splicing endonuclease subunit 15): pontocerebellar hypoplasia, type 2F (OMIM:617026, 2/2)
- LRRC7 (leucine rich repeat containing 7): autosomal dominant intellectual developmental disorder 77 (OMIM:621415, 7/7)
- ARID2 (AT-rich interaction domain 2): Coffin-Siris syndrome 6 (OMIM:617808, 4/4)
- SIN3A (SIN3 transcription regulator family member A): chromosome 15q24 deletion syndrome (OMIM:613406, 1/11)
- KDM4B (lysine demethylase 4B): intellectual developmental disorder, autosomal dominant 65 (OMIM:619320, 4/9)
- TRAPPC6B (trafficking protein particle complex subunit 6B): neurodevelopmental disorder with microcephaly, epilepsy, and brain atrophy (OMIM:617862, 6/6)
- ITPR1 (inositol 1,4,5-trisphosphate receptor type 1): Spinocerebellar ataxia type 29 (ORPHA:208513, very frequent); spinocerebellar ataxia type 29 (OMIM:117360, 1/1)
- DAND5 (DAN domain BMP antagonist family member 5): visceral heterotaxy 13 (OMIM:621079, 1/1)
- COL12A1 (collagen type XII alpha 1 chain): Myopathic Ehlers-Danlos syndrome (ORPHA:536516, occasional)
- PLAA (phospholipase A2 activating protein): neurodevelopmental disorder with progressive microcephaly, spasticity, and brain anomalies (OMIM:617527, 6/6)
- MINPP1 (multiple inositol-polyphosphate phosphatase 1): pontocerebellar hypoplasia, type 16 (OMIM:619527, 8/8)
- EIF4A2 (eukaryotic translation initiation factor 4A2): neurodevelopmental disorder with hypotonia and speech delay, with or without seizures (OMIM:620455, 11/11)
- FASTKD5 (FASTK mitochondrial RNA regulator 5): (OMIM:621431, 1/1)

Phenotype: Delayed fine motor development
A type of motor delay characterized by a delay in acquiring the ability to control the fingers and hands.
Identifier: HP:0010862
Parent terms: is a Motor delay
